Organism: Homo sapiens
Source: TFLink, small- and large-scale evidence

Targets (1):
PPARG

Transcription factor: NR4A3 (nuclear receptor subfamily 4 group A member 3)
